Organism: Candida tropicalis MYA-3404
Source: Gene Ontology annotations
Aspect: molecular function
Evidence codes: IEA electronic annotation

Genes annotated directly: enables, IEA (5):
- SMP3 (glycosylphosphatidylinositol-alpha 1,2 mannosyltransferase)
- MNT2
- MNT1
- KTR2 (mannosyltransferase)
- MNN2 (Mnn2p)

GO term: alpha-1,2-mannosyltransferase activity
Catalysis of the transfer of a mannose residue to an oligosaccharide, forming an alpha-(1->2) linkage.
Identifier: GO:0000026
Parent terms: is a mannosyltransferase activity
